# Desmoplastic

Organism: Homo sapiens
Source: Enrichr library DisGeNET
Set type: genes associated with a disease
Resource: https://www.disgenet.org

Genes (79):
GFAP, IL11, SHH, HPSE, DMD, TP53, SUFU, MMP14, PPARG, GDNF, HSPG2, COL6A3, THBS2, EWSR1, NFKB1, GLI1, TIMP2, TYR, CD6, PALLD, PTCH1, MMP9, MMP2, COL1A2, BAP1,
FN1, CAV1, WNT7A, TUBB3, SMARCA4, MB, GBP1, COL11A1, SMN1, RUNX2, SMN2, RET, PDGFA, BEST1, PDPN, ERBB2, FGF2, WNT5A, INHBA, PROM1, GHR, POSTN, HGF, TGFB1, OTX1,
ELN, WT1, SFRP1, PALD1, SMAD4, SMARCB1, PID1, TGM2, IL2, PECAM1, CDKN2A, IFNG, TERF2, THBS1, CD36, ADAM12, OTX2, CCN2, MKI67, CD44, MIB1, BRAF, MYCN, LOXL2, SYP,
TIMP1, TNF, TBPL1, PIK3CA
